# STK39 (serine/threonine kinase 39)

Organism: Homo sapiens
Source: KEA3, STRING.bind library
Content: physical partners from STRING

Interacting proteins (29):
- CAB39 (calcium binding protein 39)
- CAB39L (calcium binding protein 39 like)
- CD46 (CD46 molecule)
- HUNK (hormonally up-regulated Neu-associated kinase)
- MELK (maternal embryonic leucine zipper kinase)
- NIM1K (NIM1 serine/threonine protein kinase)
- PASK (PAS domain containing serine/threonine kinase)
- PIM1 (Pim-1 proto-oncogene, serine/threonine kinase)
- PIM2 (Pim-2 proto-oncogene, serine/threonine kinase)
- PIM3 (Pim-3 proto-oncogene, serine/threonine kinase)
- PRKAA1 (protein kinase AMP-activated catalytic subunit alpha 1)
- PRKAA2 (protein kinase AMP-activated catalytic subunit alpha 2)
- PRKCQ (protein kinase C theta)
- RELT (RELT TNF receptor)
- SLC12A1 (solute carrier family 12 member 1)
- SLC12A6 (solute carrier family 12 member 6)
- STK11 (serine/threonine kinase 11)
- STK40 (serine/threonine kinase 40)
- TNF (tumor necrosis factor)
- TRIB1 (tribbles pseudokinase 1)
- TRIB2 (tribbles pseudokinase 2)
- TRIB3 (tribbles pseudokinase 3)
- TSSK1B (testis specific serine kinase 1B)
- TSSK2 (testis specific serine kinase 2)
- TSSK3 (testis specific serine kinase 3)
- TSSK4 (testis specific serine kinase 4)
- TSSK6 (testis specific serine kinase 6)
- WNK1 (WNK lysine deficient protein kinase 1)
- WNK4 (WNK lysine deficient protein kinase 4)
